Gene list: 15955831-SuppTable1
Species: Homo sapiens
Database: Harmonizome dataset GeneSigDB Published Gene Signatures
Study: PMID:15955831
Link: http://genesigdb.org/genesigdb/signaturedetail.jsp?signatureId=15955831-SuppTable1
Set type: PubMedID
Association: gene-PubMedID associations by PubMedID of publication reporting gene signature
Measurement: association by data aggregation

Genes (21):
- PSAT1 (phosphoserine aminotransferase 1)
- FKBP1B (FKBP prolyl isomerase 1B)
- RAB6A (RAB6A, member RAS oncogene family)
- CD86 (CD86 molecule)
- RAP1GAP (RAP1 GTPase activating protein)
- PPP2R5B (protein phosphatase 2 regulatory subunit B'beta)
- SMOX (spermine oxidase)
- MARCO (macrophage receptor with collagenous structure)
- SLC7A11 (solute carrier family 7 member 11)
- CCL2 (C-C motif chemokine ligand 2)
- CALB1 (calbindin 1)
- PHF21B (PHD finger protein 21B)
- PHLPP2 (PH domain and leucine rich repeat protein phosphatase 2)
- CR1 (complement C3b/C4b receptor 1 (Knops blood group))
- VSIG4 (V-set and immunoglobulin domain containing 4)
- ANK1 (ankyrin 1)
- CCRL2 (C-C motif chemokine receptor like 2)
- TMOD1 (tropomodulin 1)
- HPS1 (HPS1 biogenesis of lysosomal organelles complex 3 subunit 1)
- CTH (cystathionine gamma-lyase)
- CCL13 (C-C motif chemokine ligand 13)
